# Diamond-Blackfan anemia 17

Organism: Xenopus tropicalis
Source: Alliance of Genome Resources disease annotations
Evidence codes: IEA electronic annotation

A Diamond-Blackfan anemia that has material basis in heterozygous mutation in the RPS27 gene on chromosome 1q21.3.

Associated genes (1):
- rps27 (ribosomal protein S27): implicated via orthology, IEA based on RPS27 (Hsa)

Identifier: DOID:0111880
Synonyms: DBA17; RPS27-RELATED CONDITION; RPS27-related Diamond-Blackfan anemia
Parent terms: is a autosomal dominant disease; is a Diamond-Blackfan anemia
